# iron-responsive element binding

Organism: Xenopus laevis
Source: Gene Ontology annotations
Aspect: molecular function
Evidence codes: IEA electronic annotation

Binding to an iron-responsive element, a regulatory sequence found in the 5'- and 3'-untranslated regions of mRNAs encoding many iron-binding proteins.

Genes annotated directly (2):
- aco1.L (aconitase 1 L homeolog): enables, IEA
- ireb2.L (iron responsive element binding protein 2 L homeolog): enables, IEA

Identifier: GO:0030350
Synonyms: IRE binding
Parent terms: is a mRNA binding
